# ZNF514 (zinc finger protein 514)

Organism: Homo sapiens
Source: ChEA3 tissue library, urinary
Content: genes co-expressed with the factor in samples of this tissue

Co-expressed genes (300):
NKTR, ZNF789, THAP6, PROX2, POLR2J3, ZNF814, N4BP2L2, AGO3, CENATAC, AC109486.1, PCBD2, KHDC4, CTD-2245F17.3, TAS2R3, TYW5, ZNF587, XRN1, TSSK4, BTBD18, ZNF621, TOR1AIP2, MPV17L, ZNF7, ZNF431, SRMP2,
ARIH1, LRIG2, RP11-474L11.5, ZNF17, PUS10, SRP72P2, CTD-2540L5.9, ZNF397, ZNF619, RPL7AP2, MDM4, SMAD2, NSUN5P1, NEIL1, FAM151B, GK5, RP11-226E21.4, ARL17B, NPIPB4, RP4-800G7.2, HMGB3P21, SLFNL1, FBXL20, MYSM1, TMEM67,
NRDE2, TMEM161B, NSUN4, UBAP1L, KCNRG, ZNF557, TVP23C, LINC02210, THADA, GABPB2, DDX50P1, MARK2P8, ABI2, AVIL, KANSL1, ZBTB25, TM2D1, HEMK1, AP5S1, NCBP3, ZNF599, TRIM52, HERC4, TAS2R4, PBOV1,
ZNF891, METTL6, DRC8, MTPAP, TAS2R31, WDR73, EP400P1, CTD-2026D20.3, CATSPER2, STAG3L5P, ZNF506, HIF1AN, ZNF320, ZNF548, ZNF587B, RPL10AP1, DPH6, ARPIN, BMS1P1, DUSP28, DRC9, ZNF207, NBR2, NAPB, ZNF549,
ZNF8, DDX17, TERB2, RP3-408N23.4, IZUMO1, ZMYM6, YWHAQP5, ELMOD3, ATP8A2P2, C6orf163, DNAJC24, ZNF606, C3orf62, SLC60A2, TRAF5, MAPKAPK5, S100PBP, ZNF136, MED28, RP3-522J7.5, CLHC1, SPRYD4, PAPOLG, XBP1P1, PTBP2,
RPL32P3, RP11-229P13.2, SRSF4, GATAD1, SCAND2P, ATG14, CABP4, C9orf85, ZNF445, RP11-648O15.1, RP4-814D15.1, ZNF713, AC074141.3, RBM28, RPP14, EPB41L4A, RP11-430C7.2, RP11-333E13.4, ARGFXP2, SAR1B, CTC-559E9.6, KRABD2, RP11-436M15.1, DZANK1, CTD-2522E6.4,
SUZ12P1, SPACA7, PLA2G2C, ZNF546, GTF2IRD2, YIPF4, DBIL5P2, EXOSC6, CFLAR, RP11-597G23.1, CLDN20, TCEANC, ZNF382, ANGEL2, PSMD10P1, NEK9, VENTXP4, GCM1, TSPAN10, TAS2R13, PLCXD1, AC010287.1, AC073551.1, ESCO1, AC002543.2,
PCSK7, ZNF264, RP11-578F21.1, RP11-34P1.1, ZNF714, DAPK2, RP11-420K10.1, WASH5P, SFT2D2, FANCD2OS, HSH2D, FBXO48, VMAC, FUT2BP, ETF1P2, FAM227A, BTBD10P2, AL590235.1, RP11-503N18.5, AVL9, ZNF383, HERC2, BCAS4, C3orf70, ZNF283,
NUP210L, SLC35A3, POM121L7P, NOL9, TRMT10B, VTI1A, RSPH3, CEP97, RILPL1, PHC3, LETMD1, SMG1, RP11-606M12.1, ZBTB8A, AC004813.1, IDO2, IRAK4, AC108925.1, SETDB2, AC005176.2, ARL17A, PRAM1, HEATR9, PSMD10P2, AC124914.3,
BCLAF3, RP5-1100E15.4, DCAF4L1, ECT2L, STMND1, AC009967.3, TRAPPC2, CHST12, TSEN2, CYP4F30P, SPMIP3, PSMG4, SLC35E3, FAM186B, PNLIPP1, MTCO3P21, RP11-820K3.3, ZNF101, RP11-551L14.4, ZNF675, AC110926.4, MRPL42, ART3, UBN2, SCAI,
RP11-347J14.4, RP11-114M5.1, RBM23, HINFP, COX18, KLK10, RP11-1174L13.2, ING5, ORC4, RAX2, IAPP, ZNF766, RP11-687F6.4, AMD1P4, KCTD18, SAMD11P1, KCNK6, MYL10, LRCH3, ZNF37BP, SMYD4, ANKLE2, DELEC1, MITD1, EXOG,
CEP43, AC016712.1, RPL7AP65, APOF, AP006285.1, AP006285.2, ZNF630, POMT2, RP11-532F6.2, SPDYE2, SPATA31C1, HSPA8P3, MED17, AC012358.4, AC108059.4, CCDC66, CD160, SLC25A16, ZNF763, KRR1P1, MLANA, ZNF70, RP11-44D5.1, RAD51D, MSS51
